lipid catabolic process
Escherichia coli K-12, Gene Ontology annotations

The chemical reactions and pathways resulting in the breakdown of lipids, compounds soluble in an organic solvent but not, or sparingly, in an aqueous solvent.

Identifier: GO:0016042
Synonyms: lipid breakdown; lipid catabolism; lipid degradation; lipolysis
Parent terms: is a lipid metabolic process; is a catabolic process
Child terms with annotated genes: fatty acid catabolic process (29); phospholipid catabolic process (2); glycerolipid catabolic process (2); fatty acid derivative catabolic process (2)
Aspect: biological process
Evidence codes: IBA biological aspect of ancestor; IEA electronic annotation

Genes annotated directly (1):
- tesA (multifunctional acyl-CoA thioesterase I and protease I and lysophospholipase L1): involved in, IBA

Genes annotated directly: involved in, IEA (4):
- fadI (3-ketoacyl-CoA thiolase FadI)
- fadB (multifunctional enoyl-CoA hydratase, 3-hydroxyacyl-CoA epimerase, Delta(3)-cis- Delta(2)-trans-enoyl-CoA isomerase, L-3-hydroxyacyl-CoA dehydrogenase)
- fadA (3-ketoacyl-CoA thiolase)
- fadJ (multifunctional 3-hydroxyacyl-CoA dehydrogenase/3-hydroxyacyl-CoA epimerase/enoyl-CoA hydratase FadJ)

Further genes annotated to more specific terms (29):
ygcQ, fadK, fadE, fadH, prpE, glpQ, fadM, yciA, fadD, prpC, paaJ, caiA, ydiR, paaH, caiD, fixB, prpD, tesB, acnB, ydiO, prpR, oxc, scpA, paaG, prpB,
scpB, ydiF, cdh, paaF
